Pathway: CCR7
Organism: Homo sapiens
Source: Institute of Bioinformatics, Enrichment Map gene sets

Genes (17):
- ADRB2 (adrenoceptor beta 2)
- CCL19 (C-C motif chemokine ligand 19)
- CCL21 (C-C motif chemokine ligand 21)
- CCR7 (C-C motif chemokine receptor 7)
- CFL1 (cofilin 1)
- FOXO1 (forkhead box O1)
- FOXO3 (forkhead box O3)
- GSK3B (glycogen synthase kinase 3 beta)
- MAPK1 (mitogen-activated protein kinase 1)
- MAPK14 (mitogen-activated protein kinase 14)
- MAPK3 (mitogen-activated protein kinase 3)
- MAPK8 (mitogen-activated protein kinase 8)
- MTOR (mechanistic target of rapamycin kinase)
- PLCG1 (phospholipase C gamma 1)
- PTK2B (protein tyrosine kinase 2 beta)
- RELA (RELA proto-oncogene, NF-kB subunit)
- RPS6KB1 (ribosomal protein S6 kinase B1)
